Organism: Homo sapiens
Source: Enrichr library Rummagene kinases
Set type: gene sets mined from supplementary tables of open-access papers
Resource: https://rummagene.com/

Genes (277):
TMEM150A, ACAP1, GSTP1, RABEPK, TOR2A, CC2D1A, ATAD3B, TMEM120A, NDST2, ATP5MJ, MYH11, METTL2B, GLTPD2, PRKCSH, RGL2, VPS39, MFSD11, MAMDC4, AMT, PIK3R2, LRATD2, BBOF1, MYO19, TMEM219, DUSP8,
MTFR1L, GRTP1, SNX13, STYXL1, TRAPPC12, R3HDM2, CELF2, L3MBTL2, IMMP2L, THYN1, ITGB4, SRPK3, TRIO, PLXNB1, LRP2BP, RECQL4, VPS9D1, RPLP0, SEPTIN4, LSS, SMTN, TBC1D10A, FHIP2B, IL11RA, ANO7,
MED6, PRPF3, VPS28, RECQL5, LRRFIP1, SLC25A3, MICALL1, TMEM175, RNF44, TNK1, CSNK2A1, LRCH3, PDLIM7, UQCRHL, SNUPN, ZNF446, ZMYM2, MROH6, ZNF248, MINK1, LRRC24, VAMP1, KAT2A, CDK18, TPM2,
KMT2B, TMEM63B, INPP5F, EXOC3L1, AP4B1, SLC22A23, GIGYF1, SMYD4, PLXNB3, AFAP1L2, TBC1D24, UQCRH, KBTBD2, LMTK3, TMEM9, CNTRL, FZR1, SLC29A2, CDKN2D, ZPR1, BCKDHB, PLXNB2, PLCB2, GAREM1, MXRA8,
MICAL1, SLC23A3, ARAF, GATD1, WDR19, CARD10, FAR2, SIRT2, DHX16, NEURL4, HUWE1, AGER, LIMA1, DCTD, PMEL, WHR1, CYP2D7, TIMM10, BLOC1S1, NDRG2, PTMS, SYNC, EPS15, TPM1, SLC25A40,
MLST8, REC8, GPATCH2L, NOP56, NPR2, CTNNB1, WDR1, NCSTN, LYPLA1, CDK11A, TAF4, CYP2D6, FAM168B, SBF2, STAG3, UBE4B, SMARCD1, PPCS, OSGEP, HPS1, AP2A2, RELL2, ZNHIT1, SNED1, TIMM44,
DHX37, KRT8, WBP1, METTL2A, FGFRL1, IL17RE, CDK11B, SMCHD1, MDN1, RPLP0P6, B9D1, RAB5IF, DNAJB12, NSUN5, GPALPP1, MST1L, CACNA2D2, VPS41, NRBP2, DYRK1B, PNISR, CUL9, NAXD, APPL2, MADD,
IL17RC, ATAD3C, EIF3G, GTF2IRD1, RPL26L1, METTL26, ITGA7, MST1, PTK2B, FLNA, TRIM25, AGO4, INTS1, ENTPD6, UBAP2L, CRELD2, SNX19, SCYL1, BRD7, DYM, LDHA, APBB3, FN1, ATAD5, DENND6B,
NOXO1, ACTG2, HSPG2, EMP2, PLXNA3, RNF213, SMARCD3, RCOR3, IFT172, ANO8, XRCC3, KIFC2, HSPBP1, ZNF692, ULK2, SSNA1, ATAD3A, MAP3K10, SUGP2, TARBP1, DNMT3A, SGSM2, NSUN5P2, CPT1B, PAQR6,
LIN37, CYBC1, FBXL22, VPS16, STRADA, DDX39A, AP1S2, BBS1, SMAGP, MMP19, GRK6, COL4A2, SLC25A15, ACAD11, FAM135A, SYNE2, PSMC3IP, RAB11FIP3, CASKIN2, TONSL, NAPB, GK5, NRDC, RAB24, RHOQ,
CCNT2, TMCO6, CSNK2A3, SFI1, DNASE1L1, LYPLAL1, ADGRL1, ATPAF2, FANCA, HMGN3, CCDC154, AGPS, ARFRP1, MAP3K14, RPL26, EEF1B2, NCAPH2, BCS1L, TBL3, DESI1, TUBGCP3, DNASE1, TPRA1, TRIM13, PRMT1,
ACP1, RPL12

Gene list: PMC8980049-41467 2022 29400 MOESM9 ESM.xlsx-IR-GeneID INSR
Study: PMC8980049
